GO term: uridine phosphorylase activity
Species: Pseudomonas aeruginosa PAO1
Database: Gene Ontology annotations
Description: Catalysis of the reaction: uridine + phosphate = uracil + alpha-D-ribose 1-phosphate.
Identifier: GO:0004850
Parent terms: is a pyrimidine-nucleoside phosphorylase activity
Aspect: molecular function
Evidence codes: IEA electronic annotation

Genes annotated directly (1):
- PA1574 (hypothetical protein): enables, IEA
